# polycystic liver disease 1

Organism: Danio rerio
Source: Alliance of Genome Resources disease annotations
Evidence codes: IEA electronic annotation

A polycystic disease characterized by the presence of multiple liver cysts of biliary epithelial origin that has material basis in heterozygous mutation in the PRKCSH gene on chromosome 19p13.

Associated genes (3):
- hdac6 (histone deacetylase 6): marker via orthology, IEA based on HDAC6 (Hsa), Hdac6 (Rno) | implicated via orthology, IEA based on Hdac6 (Rno)
- lrp5 (low density lipoprotein receptor-related protein 5): implicated via orthology, IEA based on LRP5 (Hsa), Lrp5 (Rno)
- prkcsh (PRKCSH beta subunit of glucosidase II): implicated via orthology, IEA based on PRKCSH (Hsa)

Identifier: DOID:0060980
Synonyms: Isolated autosomal dominant polycystic liver disease; Isolated polycystic liver disease; PCLD1; polycystic liver disease 1 with or without kidney cysts; PRKCSH-RELATED CONDITION
Parent terms: is a polycystic liver disease
